Relations of Homo sapiens ZNF112 in curated interaction databases, through Pathway Commons

ZNF112 interacts with CFTR (IntAct) [PMID 35156780]; HAUS4 (BioGRID) [PMID 33961781]; NDEL1 (IntAct) [PMID 31413325]; TRIM28 (IntAct/BioGRID) [PMID 28514442, 33961781]; TRIM39 (BioGRID) [PMID 33961781]; ZNF235 (BioGRID) [PMID 33961781]; ZNF284 (BioGRID) [PMID 33961781].